Factor: HMCES (5-hydroxymethylcytosine binding, ES cell specific)
Species: Homo sapiens
Database: GTRD 20.06
Method: at least one ChIP-seq meta-cluster of the factor in the promoter, -1000 to +100 bp from the transcription start site

Bound genes (22):
- CBLN3 (cerebellin 3 precursor)
- CNTLN (centlein)
- ENSG00000231310
- KHNYN (KH and NYN domain containing)
- KIAA0513 (KIAA0513)
- MT-CO1 (mitochondrially encoded cytochrome c oxidase I)
- MT-CYB (mitochondrially encoded cytochrome b)
- MT-ND3 (mitochondrially encoded NADH dehydrogenase 3)
- MT-ND4 (mitochondrially encoded NADH dehydrogenase 4)
- MT-ND4L (mitochondrially encoded NADH 4L dehydrogenase)
- MT-ND6 (mitochondrially encoded NADH dehydrogenase 6)
- MT-TA (mitochondrially encoded tRNA alanine)
- MT-TC (mitochondrially encoded tRNA cysteine)
- MT-TG (mitochondrially encoded tRNA glycine)
- MT-TN (mitochondrially encoded tRNA asparagine)
- MT-TQ (mitochondrially encoded tRNA glutamine)
- MT-TR (mitochondrially encoded tRNA arginine)
- MT-TW (mitochondrially encoded tRNA tryptophan)
- MT-TY (mitochondrially encoded tRNA tyrosine)
- RAD54B (RAD54 homolog B)
- SNORA68 (small nucleolar RNA, H/ACA box 68)
- SUPT20H (SPT20 homolog, SAGA complex component)
